Organism: Escherichia coli K-12
Source: Gene Ontology annotations
Aspect: biological process
Evidence codes: NAS non-traceable author statement

Genes annotated directly (2):
- mnmE (5-carboxymethylaminomethyluridine-tRNA synthase GTPase subunit): involved in, NAS PMID:17062623
- mnmG (5-carboxymethylaminomethyluridine-tRNA synthase subunit MnmG): involved in, NAS PMID:17062623

Complexes and other annotated entities (1):
- tRNA uridine 5-carboxymethylaminomethyl modification complex: involved in, NAS PMID:17062623

GO term: regulation of cytoplasmic translational fidelity
Any process that modulates the ability of the cytoplasmic translational apparatus to interpret the genetic code.
Identifier: GO:0140018
Parent terms: is a regulation of translational fidelity; is a regulation of cytoplasmic translational elongation
